face morphogenesis
Gallus gallus, Gene Ontology annotations

The process in which the anatomical structures of the face are generated and organized. The face is the ventral division of the head.

Identifier: GO:0060325
Parent terms: is a anatomical structure morphogenesis; part of head morphogenesis; part of face development
Aspect: biological process
Evidence codes: IEA electronic annotation; IMP mutant phenotype; ISM sequence model; ISS sequence or structural similarity

Genes annotated directly (3):
- TGFB3 (transforming growth factor beta 3): involved in, IEA; ISS
- TGFBR2 (transforming growth factor beta receptor 2): involved in, ISM PMID:12589747
- WNT11 (Wnt family member 11): involved in, IMP (occurs in maxillary process mesenchyme) PMID:25008326

Genes annotated directly: involved in, IEA (7):
STRA6, EP300, PRICKLE1, CRISPLD1, MSX1, CRISPLD2, TGFB2
